GO term: detection of mechanical stimulus involved in sensory perception of pain
Species: Xenopus tropicalis
Database: Gene Ontology annotations
Description: The series of events involved in the perception of pain in which a mechanical stimulus is received and converted into a molecular signal.
Identifier: GO:0050966
Synonyms: perception of pain, detection of mechanical stimulus; perception of pain, sensory detection of mechanical stimulus; perception of pain, sensory transduction of mechanical stimulus; sensory detection of mechanical stimulus during perception of pain; sensory transduction of mechanical stimulus during perception of pain
Parent terms: is a detection of mechanical stimulus involved in sensory perception; part of sensory perception of pain
Aspect: biological process
Evidence codes: ISS sequence or structural similarity

Genes annotated directly (1):
- tmem120a (transmembrane protein 120A): acts upstream of or within, ISS
